Transcription factor: SP9 (Sp9 transcription factor)
Species: Homo sapiens
Database: ChEA3 tissue library, muscle
Content: genes co-expressed with the factor in samples of this tissue

Co-expressed genes (300):
MYBL2, CDCA7, MCIDAS, E2F6P4, MCM7, HEY1, RFC2, RAD54L, DSCC1, CDC7, NUP205, ORC1, CDC25A, KCNG3, HDAC1, CDT1, RUMY4, NCAPH, PSAT1P1, CYP4F32P, NDC1, MCM2, RPS2, MCM6, NCAPD3,
RRP1B, FOXM1, MIS18A, MCM10, E2F2, NCAPG2, USP1, GINS2, TICRR, DEPDC1B, ZIC5, MAGEA2, MCM4, COCH, RAD51AP1, ZIC2, CDC6, SERBP1, CDCA5, AURKB, BLM, EXO1, PRDM13, ZWINT, YWHAE,
CAMKV, FIGNL1, RNASEH2A, RASGEF1C, MAD2L1, KCNK5, HMGN2, RPL7A, FANCI, RRM2, DDX12P, RUMY2, PAICS, DNMT1, RFC3, FANCA, RAB39A, RNF138, RFC5, HOXD13, MAGEA2B, EME1, DHFR, CDC45, ASF1B,
NUP160, HNRNPA1P52, HNRNPA1, TIMELESS, EIF5AL1, FBL, RP11-760D2.10, RBBP4, NOLC1, PMAIP1, PARP1, DTL, PKN3, EZH2, FBXO5, ESPL1, SCML2, TROAP, NUP188, NUCLEOLIN, UBA2, DSN1, BARHL2, FANCD2, UBE2SP1,
KIF2C, RECQL4, FOXG1, CDCA8, LMNB1, BIRC5, DBF4, NKX2-4, CSE1L, PRIM1, DNA2, TRIP13, NKX2-8, HASPIN, CHAF1A, CCT4, LBR, NEMP1, SMARCD1, SMC1A, CENPH, SPDYC, TTF2, TCOF1, BUB3,
CKMT1B, CRYGD, SSRP1, ANP32E, PRAME, NCAPD2, GINS1, SMC4, ARHGAP19, MNX1, PLAC1, RAC3, SPAG5, DHX33, SASS6, XRCC6, LIG1, EN2, MSH2, ILF3, PRPF38A, NUSAP1, TTLL4, RADX, RUMY1,
RPS4X, NUF2, HMX1, RPL12P38, POLD1, GEMIN4, CDK1, NCAPG, HNRNPA3, UBE2T, POLE, RFC4, PLK1, C1QBP, DARS2, HNRNPD, CNOT9, RBM11, E2F1, ERCC6L, PKMYT1, UBE2C, KHSRP, RPS2P48, GLO1,
NMU, KIF22, CCDC138, CEP72, HNRNPA2B1, KIF4A, IPO9, CASP2, PTGES3, NKRF, AGK, RP5-862P8.2, TYMS, SNRPB, PLK4, BRCA1, JPT2, HOXB9, WNT10B, RP11-424C20.2, RP11-195B21.3, CENPU, CKMT1A, TFAM, DEPDC1,
FOXRED2, HNRNPKP4, TMPO, NASP, VAX1, AK2, RAD51, TP73, KIF15, ISL2, MAP7D2, LMX1B, KHDRBS1, TCP1, GTSE1, PDX1, KIF11, RP11-22B23.1, DCLRE1A, RCC2, RP11-134K13.2, RPSA, HELLS, RCC1, UBE2SP2,
CDK2, PRC1, TPX2, GMNN, MCM3, PTMA, RP11-746P2.3, PSRC1, EXOSC2, LARGE2, PRELID1P1, PRPSAP2, HMX2, MYT1, BORA, NPM1P9, NKX2-2, IRS4, SMIM45, HNRNPA3P1, MND1, SRSF7, CHTF18, SAPCD2, SFTA3,
GSTM3P1, DLX4, ANP32B, GART, EEF2, SNX5P1, MDC1, TUBA1B, RP6-24A23.6, PCNA, RRM1, GLA, NKX2-1, SNX18P14, HMGB3P6, FARSB, PPP1R8, NEIL3, CDC20, MZT1, AC022182.2, DMBX1, RP11-819M15.2, CDC25C, CAD,
MTFR2, TACC3, RP11-599J14.2, SLC25A5P6, RRM2P3, RFWD3, HSPD1P7, ATAD2, ALG6, DONSON, STIL, RP3-337H4.6, MAGEA6, DSCR8, MSH6, HSPD1, PODXL2, FOXB1, XPO5, TIMCC, CSAG2, PASK, SUPT16H, AURKA, NUP210
